Immunoblastic Large-Cell Lymphoma
Homo sapiens, DisGeNET, all sources

UMLS: C0079746
Class: Neoplastic Process

Score 0.1 to 0.3 (1):
MYC

Score below 0.1, mostly text-mined (27):
PRDM1, TNFRSF8, CDKN2A, TRBV20OR9-2, TP53, ATM, BCL2, BCR, MS4A1, CDKN1B, MTOR, IFNA1, IFNA13, IL6, MLH1, NOTCH1, NRAS, ABCB1, VDR, PDLIM7, CIB1, TBC1D9, CD274, RTEL1, KRT20,
ZC3H12D, H3P10
